Mycobacterium tuberculosis H37Rv: curated Gene Ontology annotations (part 11 of 12)
Source: UniProt-GOA
Evidence codes: EXP inferred from experiment; HDA high-throughput direct assay; HEP high-throughput expression pattern; IC inferred by curator; IDA direct assay; IEP expression pattern; IGC genomic context; IGI genetic interaction; IMP mutant phenotype; IPI physical interaction; ISS sequence or structural similarity; NAS non-traceable author statement; TAS traceable author statement

phosphate ion transmembrane transport (biological process, GO:0035435)
- PPE65 (Uncharacterized PPE family protein PPE65): involved in, IGI with UniProtKB:L7N649, UniProtKB:P9WI13, UniProtKB:Q79FK4, UniProtKB:Q79FK5 PMID:32139546
- PPE25 (Uncharacterized PPE family protein PPE25): involved in, IGI with UniProtKB:L7N649, UniProtKB:Q79FK4, UniProtKB:Q79FK5, UniProtKB:Q79FK6 PMID:32139546

phosphate ion transport (biological process, GO:0006817)
- pstS1: involved in, IMP PMID:15731097
- pstS2: involved in, IMP PMID:15731097

phosphate-containing compound metabolic process (biological process, GO:0006796)
- ppa: involved in, IDA PMID:16239227

phosphatidylglycerol metabolic process (biological process, GO:0046471)
- lysX: involved in, IDA PMID:19649276

phosphatidylinositol metabolic process (biological process, GO:0046488)
- pimA: involved in, ISS

phosphatidylinositol phosphate biosynthetic process (biological process, GO:0046854)
- sapM: involved in, IDA PMID:15753315

phospholipid biosynthetic process (biological process, GO:0008654)
- pgsA1: involved in, IDA PMID:10889206
- pgsA2: involved in, ISS
- pgsA3: involved in, IDA PMID:10889206
- lysX: involved in, IDA PMID:19649276

phosphorelay signal transduction system (biological process, GO:0000160)
- tcrY: involved in, IDA PMID:19962420
- pdtaS: involved in, IDA PMID:16026786
- prrB: involved in, IDA PMID:16472747
- pdtaR: involved in, IDA PMID:16026786
- devS: involved in, IDA PMID:15033981
- mprA: involved in, IDA PMID:14638785
- senX3: involved in, IDA PMID:11101667
- mprB: involved in, IDA PMID:14638785
- regX3: involved in, IDA PMID:11101667
- tcrX: involved in, IDA PMID:19962420
- mtrA: involved in, IDA PMID:8655513

phthiocerol biosynthetic process (biological process, GO:0097040)
- fadD29: involved in, IDA PMID:15042094; involved in, IDA PMID:20553505
- fadD26: involved in, IDA PMID:20553505
- ppsD: involved in, ISS
- ppsC: involved in, ISS
- ppsB: involved in, ISS
- ppsA: involved in, ISS

pilus assembly (biological process, GO:0009297)
- mtp: involved in, IMP PMID:17360408

polyphosphate biosynthetic process (biological process, GO:0006799)
- ppk: involved in, IDA PMID:17630969

polyphosphate metabolic process (biological process, GO:0006797)
- ppnK: involved in, IDA PMID:11006082

polyprenol biosynthetic process (biological process, GO:0016094)
- Rv1086: involved in, IDA PMID:10816587
- uppS: involved in, IDA PMID:10816587

polysaccharide biosynthetic process (biological process, GO:0000271)
- rmlB: involved in, IGI with UniProtKB:A0QSK6 PMID:16472764
- rmlA: involved in, IDA PMID:9084178; involved in, IMP PMID:17784859
- rmlC: involved in, IGI with UniProtKB:A0QSK5 PMID:16472764
- rmlD: involved in, IGI with UniProtKB:A0QTF8 PMID:12029057
- wbbL: involved in, IDA PMID:15294902

porphyrin-containing compound biosynthetic process (biological process, GO:0006779)
- hemW: involved in, ISS

positive regulation of DNA repair (biological process, GO:0045739)
- katG: involved in, IGI with UniProtKB:C3SY12 PMID:10463167

positive regulation of DNA-templated transcription (biological process, GO:0045893)
- devR: involved in, IGI with UniProtKB:P9WJY7 PMID:18502855
- glnR: involved in, IMP PMID:19332834
- embR: involved in, IDA PMID:16585755
- clgR: involved in, IDA PMID:20661284
- sigB: involved in, IDA PMID:10580156; involved in, IDA PMID:17993538
- phoP: involved in, IDA PMID:16573683
- mprA: involved in, IDA PMID:15601704
- rbpA: involved in, IDA PMID:22570422
- espR: involved in, IDA PMID:18685700
- hupB: involved in, EXP PMID:24858079
- zur: involved in, IDA PMID:17098899
- pknH: involved in, IMP PMID:16585755
- crp: involved in, IDA PMID:16946269
- mtrA: involved in, IDA PMID:16629667
- sigM (ECF RNA polymerase sigma factor SigM): involved in, IDA PMID:17088352
- sigF: involved in, IDA PMID:10601225; involved in, IDA PMID:17993538
- virS: involved in, IDA PMID:14568148

positive regulation of cell cycle (biological process, GO:0045787)
- ftsZ: involved in, IMP PMID:11932443

positive regulation of cell population proliferation (biological process, GO:0008284)
- birA: involved in, IDA PMID:24363833

positive regulation of cellular respiration (biological process, GO:1901857)
- cds1: involved in, IMP PMID:34439535

positive regulation of gene expression (biological process, GO:0010628)
- rpfB: involved in, IDA PMID:15207486
- rpfE: involved in, IDA PMID:15207486
- phoP: involved in, IMP PMID:22072719
- rpfC: involved in, IDA PMID:15207486
- rpfD: involved in, IDA PMID:15207486
- dxs: involved in, IMP (has input UniProtKB:P9WNS1; has input UniProtKB:O33340) PMID:20172995

positive regulation of growth (biological process, GO:0045927)
- mazE7: involved in, IMP PMID:20011113
- vapC3 (Ribonuclease VapC3): involved in, IMP PMID:20011113
- vapB5: involved in, IDA PMID:18952600
- mazE5 (Antitoxin MazE5): involved in, IMP PMID:20011113
- Rv2654c (Antitoxin Rv2654c): involved in, IMP PMID:20011113
- vapB39 (Antitoxin VapB39): involved in, IMP PMID:20011113
- mazF6: involved in, IMP PMID:20011113
- vapB15 (Antitoxin VapB15): involved in, IMP PMID:20011113
- vapB46 (Antitoxin VapB46): involved in, IMP PMID:20011113
- mazF3: involved in, IMP PMID:20011113
- relB: involved in, IMP PMID:20011113
- vapB41 (Antitoxin VapB41): involved in, IMP PMID:20011113
- vapB28 (Antitoxin VapB28): involved in, IMP PMID:20011113
- vapB26 (Antitoxin VapB26): involved in, IMP PMID:20011113
- Rv0909 (Antitoxin Rv0909): involved in, IMP PMID:20011113
- higA1: involved in, IMP PMID:20011113
- mazE9: involved in, IMP PMID:20011113
- vapB47 (Antitoxin VapB47): involved in, IMP PMID:20011113
- vapB32: involved in, IMP PMID:20011113
- vapB19 (Putative antitoxin VapB19): involved in, IMP PMID:20011113
- relF: involved in, IMP PMID:20011113
- vapB31 (Antitoxin VapB31): involved in, IMP PMID:20011113
- vapB43 (Antitoxin VapB43): involved in, IMP PMID:20011113
- vapB30 (Antitoxin VapB30): involved in, IMP PMID:20011113
- vapB21 (Antitoxin VapB21): involved in, IMP PMID:20011113
- Rv0298 (Antitoxin Rv0298): involved in, IMP PMID:20011113
- vapB35 (Antitoxin VapB35): involved in, IMP PMID:20011113
- vapB33 (Antitoxin VapB33): involved in, IMP PMID:20011113

positive regulation of growth rate (biological process, GO:0040010)
- Rv3779: involved in, IMP PMID:19717608

positive regulation of ligase activity (biological process, GO:0051351)
- mku: involved in, IDA PMID:12215643

positive regulation of lipid biosynthetic process (biological process, GO:0046889)
- phoP: involved in, IMP PMID:22072719

positive regulation of plasminogen activation (biological process, GO:0010756)
- glnA1: involved in, IDA (has input UniProtKB:P00747; has input UniProtKB:P00750) PMID:17849409
- fbpB: involved in, IDA (has input UniProtKB:P00747; has input UniProtKB:P00750) PMID:17849409
- dnaK: involved in, IDA (has input UniProtKB:P00747; has input UniProtKB:P00750) PMID:17849409

positive regulation of proteasomal protein catabolic process (biological process, GO:1901800)
- bpa: involved in, IDA PMID:25469515

positive regulation of translation (biological process, GO:0045727)
- vapB22 (Antitoxin VapB22): involved in, IMP PMID:20011113
- vapB11: involved in, IMP PMID:20011113

post-translational protein modification (biological process, GO:0043687)
- hip1: involved in, IMP PMID:18172199
- Rv0712: involved in, IDA PMID:18390551

propionate catabolic process (biological process, GO:0019543)
- prpC: involved in, IMP PMID:18375549; involved in, ISS
- prpD: involved in, IMP PMID:18375549
- prpR (HTH-type transcriptional regulator PrpR): involved in, IMP PMID:22916289
- acn: involved in, TAS PMID:17384188

propionyl-CoA catabolic process (biological process, GO:1902859)
- mutA (Probable methylmalonyl-CoA mutase small subunit): involved in, IMP PMID:18375549
- mutB (Probable methylmalonyl-CoA mutase large subunit): involved in, IMP PMID:18375549

proteasomal protein catabolic process (biological process, GO:0010498)
- prcB: involved in, IDA PMID:20203624; involved in, IDA PMID:16468985; involved in, IMP PMID:19759536
- pafA: involved in, IMP PMID:17082771; involved in, IMP PMID:18832610
- prcA: involved in, IDA PMID:20203624; involved in, IDA PMID:16468985; involved in, IMP PMID:19759536
- mpa: involved in, IMP PMID:17082771; involved in, IDA PMID:20203624; involved in, IMP PMID:18832610
- pup: involved in, IDA PMID:20203624; involved in, IDA PMID:18832610
- dop: involved in, IDA PMID:20798673

proteasomal ubiquitin-independent protein catabolic process (biological process, GO:0010499)
- mpa: involved in, IDA PMID:19836337

protein O-linked glycosylation via mannose (biological process, GO:0035269)
- pmt: involved in, IDA PMID:16081738

protein auto-ADP-ribosylation (biological process, GO:0070213)
- cobB: involved in, IDA PMID:19747094

protein autophosphorylation (biological process, GO:0046777)
- pknG: involved in, IMP PMID:27810897

protein catabolic process (biological process, GO:0030163)
- prcB: involved in, IDA PMID:16468985
- prcA: involved in, IDA PMID:16468985
- ftsH: involved in, IMP PMID:16684108
- pepD: involved in, IDA PMID:18479146

protein deacetylation (biological process, GO:0006476)
- cobB: involved in, IDA PMID:21627103

protein dephosphorylation (biological process, GO:0006470)
- serB2: involved in, IDA PMID:26984196

protein folding (biological process, GO:0006457)
- hspX: involved in, IDA PMID:11952782
- dnaK: involved in, IDA (has input UniProtKB:O06302) PMID:18227252
- groEL2: involved in, IDA (has input UniProtKB:O06302) PMID:18227252
- groEL1: involved in, IDA (has input UniProtKB:O06302) PMID:18227252
- dnaJ1 (Chaperone protein DnaJ 1): involved in, IDA (has input UniProtKB:O06302) PMID:18227252

protein heterotrimerization (biological process, GO:0070208)
- PE25: involved in, IPI with UniProtKB:O53943, UniProtKB:Q79FE1 PMID:25275011

protein hexamerization (biological process, GO:0034214)
- menB: involved in, IDA PMID:16131752
- coaD: involved in, IDA PMID:15322293

protein homooligomerization (biological process, GO:0051260)
- corA: involved in, IPI with UniProtKB:O50455 PMID:19346249
- glnA1: involved in, IDA PMID:12146952; involved in, IDA PMID:16027359; involved in, IDA PMID:7937767
- bpa: involved in, IDA PMID:25469515
- aroG: involved in, IPI with UniProtKB:O53512 PMID:15721768
- glnA3: involved in, IPI with UniProtKB:O07752 PMID:16262797

protein homotetramerization (biological process, GO:0051289)
- argA: involved in, IPI with UniProtKB:O33289 PMID:15838030
- mazG: involved in, IPI with UniProtKB:P96379 PMID:20529853

protein homotrimerization (biological process, GO:0070207)
- kshA: involved in, IPI with UniProtKB:P71875 PMID:19234303

protein import (biological process, GO:0017038)
- oppA: involved in, IDA PMID:20808924

protein maturation (biological process, GO:0051604)
- lspA (Lipoprotein signal peptidase): involved in, IMP PMID:15186407

protein polymerization (biological process, GO:0051258)
- ftsZ: involved in, IDA PMID:10869082; involved in, IDA PMID:17644520

protein processing (biological process, GO:0016485)
- map: involved in, IDA PMID:20038112
- map-1: involved in, IDA PMID:20363127

protein pupylation (biological process, GO:0070490)
- pafA: involved in, IDA PMID:18832610; involved in, IDA PMID:19448618; involved in, IMP PMID:18832610
- pup: involved in, IDA PMID:18832610; involved in, IDA PMID:20203624
- Rv0148: involved in, IDA PMID:20066036
- dop: involved in, IDA PMID:20636328; involved in, IDA PMID:20705495; involved in, IDA PMID:20798673

protein secretion by the type VII secretion system (biological process, GO:0044315)
- espI (ESX-1 secretion-associated protein EspI): involved in, IMP PMID:14756778
- espC: involved in, IMP PMID:16135231
- espD: involved in, IMP PMID:16135231
- eccCb1: involved in, IMP PMID:14756778; involved in, IMP PMID:17676952; involved in, IMP PMID:14557536
- esxA: involved in, IMP PMID:14756778; involved in, IMP PMID:16973880
- eccD1: involved in, IMP PMID:14557536
- eccCa1: involved in, IMP PMID:14756778; involved in, IMP PMID:17676952; involved in, IMP PMID:14557536
- phoP: involved in, IMP PMID:18282096
- esxB: involved in, IMP PMID:14756778
- espA: involved in, IMP PMID:16030141
- espB: involved in, IMP PMID:17908204

protein stabilization (biological process, GO:0050821)
- wag31: involved in, IDA PMID:19496931

protein tetramerization (biological process, GO:0051262)
- octT: involved in, IDA PMID:26324178

protein transport by the Sec complex (biological process, GO:0043952)
- secA2: involved in, IMP PMID:12675804
- secA1: involved in, IDA PMID:12076803

protein unfolding (biological process, GO:0043335)
- mpa: involved in, IDA PMID:20203624

protein-pyridoxal-5-phosphate linkage via peptidyl-N6-pyridoxal phosphate-L-lysine (biological process, GO:0018272)
- ilvE: involved in, IDA PMID:19923721

proteolysis (biological process, GO:0006508)
- rip1: involved in, IDA (has input UniProtKB:P9WGT7) PMID:19496931
- ftsH: involved in, IMP PMID:16684108; involved in, IDA PMID:16684108
- pepD: involved in, IMP PMID:20061478
- mycP1: involved in, IDA PMID:20227664

proton motive force-driven ATP synthesis (biological process, GO:0015986)
- atpE: involved in, IDA PMID:17496888

proton transmembrane transport (biological process, GO:1902600)
- atpE: involved in, IDA PMID:17496888

purine nucleobase metabolic process (biological process, GO:0006144)
- adk: involved in, IDA PMID:12793861

purine nucleotide biosynthetic process (biological process, GO:0006164)
- purC (Phosphoribosylaminoimidazole-succinocarboxamide synthase): involved in, IMP PMID:8828210
- purL (Phosphoribosylformylglycinamidine synthase subunit PurL): involved in, IMP PMID:8828210

purine-containing compound salvage (biological process, GO:0043101)
- hpt: involved in, IDA PMID:19362594

pyridoxal 5'-phosphate biosynthetic process (biological process, GO:0042823)
- pdxT: involved in, IDA PMID:20815826
- pdxS: involved in, IDA PMID:20815826
- pdxH: involved in, IDA PMID:22110704

pyrimidine nucleobase salvage (biological process, GO:0043100)
- cdd: involved in, IDA PMID:20035876

quorum sensing (biological process, GO:0009372)
- rpfB: involved in, TAS PMID:12410821
- rpfE: involved in, TAS PMID:12410821
- rpfC: involved in, TAS PMID:12410821
- rpfD: involved in, TAS PMID:12410821
- rpfA: involved in, TAS PMID:12410821

rRNA catabolic process (biological process, GO:0016075)
- mazF6: involved in, IMP PMID:24709835
- mazF3: involved in, IDA PMID:23650345
- vapC20: involved in, IDA PMID:24225902

rRNA methylation (biological process, GO:0031167)
- tlyA: involved in, IDA PMID:20854656

rRNA transcription (biological process, GO:0009303)
- carD: involved in, IDA PMID:19596241

recombinational repair (biological process, GO:0000725)
- recA: involved in, IMP PMID:1909321

regulation of D-glucose transmembrane transport (biological process, GO:0010827)
- pknF: involved in, IMP PMID:15866927

regulation of DNA repair (biological process, GO:0006282)
- sigG (ECF RNA polymerase sigma factor SigG): NOT involved in, IDA PMID:21169493

regulation of DNA-templated transcription (biological process, GO:0006355)
- moaR1: involved in, IEP PMID:20378651
- kstR2: involved in, IMP PMID:20167624
- rseA: involved in, IDA PMID:20025669
- sigH: involved in, IDA PMID:12123450; involved in, IDA PMID:19376862
- Rv1364c: involved in, IDA PMID:19016841
- pstP: involved in, IDA PMID:16817899
- ideR: involved in, IDA PMID:10766746; involved in, IGI with UniProtKB:P71716 PMID:11722747
- sigC (ECF RNA polymerase sigma factor SigC): involved in, IDA PMID:15049808
- blaI: involved in, IDA PMID:19154333
- lysG: involved in, IDA PMID:20036253
- clgR: involved in, IDA PMID:20025669
- pknA: involved in, IDA PMID:16817899
- sigL: involved in, IDA PMID:16199577
- Rv1931c (HTH-type transcriptional regulator Rv1931c): involved in, NAS PMID:15322050
- prpR: involved in, IMP PMID:22916289; involved in, IMP PMID:22365605
- pknK: involved in, IDA PMID:19251699
- relJ: involved in, IDA PMID:19114484
- mprA: involved in, IDA PMID:17601788
- kstR: involved in, IMP PMID:17635188
- cmr: involved in, IDA PMID:19040643
- pknH: involved in, IDA PMID:16817899
- Rv1904: involved in, IDA PMID:16263329
- lsr2: involved in, IMP PMID:18776007
- relF: involved in, IDA PMID:19114484
- regX3: involved in, IDA PMID:12777483
- crp: involved in, IDA PMID:20028978
- groES: involved in, IMP PMID:8954912
- rsfA: involved in, IDA PMID:12354223
- ramB: involved in, IMP PMID:19767422
- pknB: involved in, IDA PMID:16817899
- rsfB: involved in, IPI PMID:12354223
- furA: involved in, IMP PMID:11401695

regulation of L-glutamine biosynthetic process (biological process, GO:0062132)
- glnE: involved in, IMP PMID:18469098

regulation of acetate catabolic process (biological process, GO:0045734)
- echA2: involved in, IDA PMID:19767422

regulation of cell growth (biological process, GO:0001558)
- pknF: involved in, IMP PMID:15866927

regulation of cell population proliferation (biological process, GO:0042127)
- rpfB: involved in, IDA PMID:12410821
- rpfE: involved in, IDA PMID:12410821
- rpfC: involved in, IDA PMID:12410821
- rpfD: involved in, IDA PMID:12410821
- rpfA: involved in, IDA PMID:12410821

regulation of cell shape (biological process, GO:0008360)
- pknA: involved in, IMP PMID:25713147; involved in, IDA PMID:11856348; involved in, IMP PMID:15985609
- pbpA: involved in, IMP PMID:29530985
- wag31: involved in, IMP PMID:15985609; involved in, IMP PMID:18310019
- pknB: involved in, IMP PMID:15985609

regulation of cell wall organization or biogenesis (biological process, GO:1903338)
- pknK: involved in, IDA PMID:19251699
- pknH: involved in, IDA PMID:16585755

regulation of cellular respiration (biological process, GO:0043457)
- pknG: involved in, IDA PMID:19019160
- garA: involved in, IDA PMID:19019160

regulation of fatty acid metabolic process (biological process, GO:0019217)
- pknA: involved in, IDA PMID:17068335

regulation of gene expression (biological process, GO:0010468)
- cmtR: involved in, IDA PMID:19456862
- dnaJ2 (Chaperone protein DnaJ 2): NOT involved in, IDA PMID:15207487
- Rv0485 (Transcriptional regulator Rv0485): involved in, IDA PMID:19651861
- ftsH: involved in, IDA PMID:20006310
- dnaJ1: involved in, IDA PMID:15207487

regulation of glycolytic process (biological process, GO:0006110)
- pknJ: involved in, IDA PMID:20520732

regulation of growth (biological process, GO:0040008)
- Rv2623: involved in, IDA PMID:19478878

regulation of growth rate (biological process, GO:0040009)
- fbpB: involved in, IMP (happens during response to starvation) PMID:10639445
- pknI: involved in, IDA PMID:19341393
- wag31: involved in, IMP PMID:18310019

regulation of lipid metabolic process (biological process, GO:0019216)
- mce3R: involved in, IDA PMID:19389781
- whiB3: involved in, IDA PMID:19680450

regulation of membrane potential (biological process, GO:0042391)
- mmpL3: involved in, ISS

regulation of nitrate assimilation (biological process, GO:0090352)
- narK2 (Probable nitrate/nitrite transporter NarK2): involved in, IMP PMID:16272401

regulation of proteasomal protein catabolic process (biological process, GO:0061136)
- clgR: involved in, IEP PMID:20688819

regulation of protein secretion (biological process, GO:0050708)
- espR: acts upstream of positive effect, IDA PMID:18685700

regulation of secretion (biological process, GO:0051046)
- mycP1: involved in, IDA PMID:20227664

regulation of sulfur metabolic process (biological process, GO:0042762)
- cds1: involved in, IMP PMID:34439535

regulation of translation (biological process, GO:0006417)
- rskA: involved in, IDA PMID:17064366

regulation of trehalose metabolic process (biological process, GO:0090062)
- clgR: involved in, IEP PMID:20701538

response to acidic pH (biological process, GO:0010447)
- tgs4: involved in, IEP PMID:12081975
- arfA: involved in, IDA PMID:21410778; involved in, IMP PMID:12366842
- sadH: involved in, IEP PMID:12081975
- mymA: involved in, IEP PMID:12081975
- Rv3087: involved in, IEP PMID:12081975
- adhD: involved in, IEP PMID:12081975
- prpD: involved in, IEP PMID:12081975
- clgR: involved in, IEP PMID:20701538
- lipR: involved in, IEP PMID:12081975
- narH: involved in, IGI with UniProtKB:P9WJQ3 PMID:21048946
- Rv3671c: involved in, IMP PMID:18641659
- fadD13: involved in, IEP PMID:12081975

response to alkaline pH (biological process, GO:0010446)
- mprA: involved in, IEP PMID:16513743

response to anoxia (biological process, GO:0034059)
- sigF: involved in, IMP PMID:9925509

response to antibiotic (biological process, GO:0046677)
- greA: involved in, IEP PMID:20966518
- recA: involved in, IEP PMID:18799471
- lexA: involved in, IEP PMID:18799471
- fbpB: involved in, IDA PMID:8807080
- Rv1636: involved in, IEP PMID:20966518
- blaC: involved in, IMP PMID:9145897
- Rv1473 (ABC transporter domain-containing protein): involved in, IEP PMID:16103351
- dnaE2: involved in, IEP PMID:18799471
- tig: involved in, IEP PMID:20966518
- blaI: involved in, IEP PMID:19154333
- dnaK: involved in, IEP PMID:20966518
- phoU2: involved in, IMP PMID:20360062
- drrB: involved in, IDA PMID:12057006
- ssb: involved in, IEP PMID:20966518
- hsp: involved in, IEP PMID:20966518
- Rv0406c: involved in, IDA PMID:18217931
- espH: involved in, IEP PMID:20966518
- fbpC: involved in, IEP PMID:8807080
- whiB7 (Probable transcriptional regulator WhiB7): involved in, IMP PMID:16103351
- drrA: involved in, IDA PMID:12057006
- Rv1218c (Multidrug efflux system ATP-binding protein Rv1218c): involved in, IDA PMID:20921309
- erm(37) (Ribosomal RNA adenine methylase transferase N-terminal domain-containing protein): involved in, IEP PMID:16103351; involved in, IMP PMID:14693532
- groES: involved in, IEP PMID:20966518
- tap: involved in, IEP PMID:15057575; involved in, IEP PMID:16103351
- sigF: involved in, IMP PMID:9925509
- mmpL3: involved in, ISS
- ethR: involved in, IEP PMID:10944230

response to cadmium ion (biological process, GO:0046686)
- cmtR: involved in, IMP PMID:12939267
- mymT: involved in, IEP PMID:18724363
- cadI (Cadmium-induced protein CadI): involved in, IEP PMID:11425467

response to cholesterol (biological process, GO:0070723)
- kshA: involved in, IEP PMID:17264217
- hsaC: involved in, IEP PMID:17264217

response to cobalt ion (biological process, GO:0032025)
- kmtR: involved in, IDA PMID:17726022
- mymT: involved in, IEP PMID:18724363

response to cold (biological process, GO:0009409)
- sigI (Probable ECF RNA polymerase sigma factor SigI): involved in, IEP PMID:10027986
- sigF: involved in, IEP PMID:10027986; involved in, IMP PMID:9925509

response to copper ion (biological process, GO:0046688)
- mymT: involved in, IEP PMID:18724363; involved in, IDA PMID:21166899
- ricR: involved in, IDA PMID:21166899
- lpqS (Lipoprotein LpqS): involved in, IDA PMID:21166899
- dnaK: involved in, IEP PMID:18263720
- Rv0430 (DUF3263 domain-containing protein): involved in, IEP PMID:18263720
- ctpV: involved in, IEP PMID:17143269; involved in, IEP PMID:18263720; involved in, IDA PMID:20624225
- csoR: involved in, IEP PMID:17143269; involved in, IEP PMID:18263720; involved in, IDA PMID:21166899
- ctpG: involved in, IDA PMID:20624225
- Rv2642 (HTH arsR-type domain-containing protein): involved in, IEP PMID:18263720

response to fatty acid (biological process, GO:0070542)
- whiB7: involved in, IMP PMID:16103351

response to heat (biological process, GO:0009408)
- hspX: involved in, IDA PMID:11952782
- sigH: involved in, IEP PMID:10027986; involved in, IMP PMID:12123450
- sigC: involved in, IEP PMID:10027986
- dnaK: involved in, IEP PMID:1679042
- clgR: involved in, IEP PMID:20701538
- groEL2: involved in, IEP PMID:2892795
- sigB: involved in, IEP PMID:10027986
- sigD: involved in, IEP PMID:10027986
- sigE: involved in, IEP PMID:10027986
- groEL1: involved in, IEP PMID:1679042
- rshA: involved in, IDA PMID:10200974
- groES: involved in, IEP PMID:1679042

response to host (biological process, GO:0075136)
- proV: involved in, IEP PMID:18390665
- vapC3: involved in, IEP PMID:20011113
- hspX: involved in, IEP PMID:20011113
- proZ: involved in, IEP PMID:18390665
- pncB2: involved in, IEP PMID:18490451
- proX: involved in, IEP PMID:18390665
- vapC11: involved in, IEP PMID:20011113
- proW: involved in, IEP PMID:18390665
- sodC: involved in, IEP PMID:11563965
- vapB11: involved in, IEP PMID:20011113
- vapB3: involved in, IEP PMID:20011113
- fdxA: involved in, IEP PMID:20011113

response to host immune response (biological process, GO:0052572)
- fbpB: involved in, IEP PMID:11169120
- espR: involved in, IEP PMID:18685700

response to host iron concentration (biological process, GO:0075139)
- PPE37: involved in, IMP PMID:10707257
- hisE: involved in, IMP PMID:10707257

response to host pH environment (biological process, GO:0075293)
- arfA: involved in, IMP PMID:12366842

response to host redox environment (biological process, GO:0075137)
- whiB3: involved in, IDA PMID:19680450

response to hydrogen peroxide (biological process, GO:0042542)
- sigJ: involved in, IMP PMID:15321691
- hsp: involved in, IMP PMID:15686559
- lsr2: involved in, IDA PMID:19237572

response to hydroperoxide (biological process, GO:0033194)
- sodC: involved in, IMP PMID:11119546

response to hypoxia (biological process, GO:0001666)
- devR: involved in, IMP PMID:11416222; involved in, IMP PMID:12694625
- sigG: involved in, IEP PMID:10027986
- tgs2: involved in, IEP PMID:15262939
- narK2: involved in, IEP PMID:14645286; involved in, IDA PMID:19076631; involved in, IMP PMID:16272401
- Rv2005c: involved in, HEP PMID:15528667
- htm: involved in, HEP PMID:15528667
- vapB15: involved in, IEP PMID:20011113
- hspX: involved in, IEP PMID:20011113; involved in, IEP PMID:8755875; involved in, IEP PMID:11416222
- vapC15: involved in, IEP PMID:20011113
- hrp1: involved in, IDA PMID:12057942
- narG: NOT involved in, IEP PMID:14645286
- hmp: involved in, IEP PMID:10348862
- sigC: involved in, IEP PMID:10027986
- Rv3134c: involved in, IEP PMID:12949157; involved in, IEP PMID:11416222
- pncB2: involved in, IEP PMID:18490451
- tuf: involved in, HEP PMID:15528667
- higB1: involved in, IEP PMID:20011113
- espG1: involved in, HEP PMID:15528667
- scoB (Probable succinyl-CoA:3-ketoacid coenzyme A transferase subunit B): involved in, HEP PMID:15528667
- groEL2: involved in, HEP PMID:15528667
- sigB: involved in, IEP PMID:10027986
- Rv0569 (Uncharacterized protein Rv0569): involved in, IDA PMID:12057942
- prpR: involved in, IDA PMID:21193605
- higA1: involved in, IEP PMID:20011113
- bfrB: involved in, IDA PMID:12057942
- tgs1: involved in, IEP PMID:15262939
- kasB: involved in, HEP PMID:15528667
- tgs3: involved in, IEP PMID:15262939
- PE_PGRS11: involved in, IDA PMID:20558725
- Rv2623: involved in, IDA PMID:12057942
- ald: involved in, HEP PMID:15528667
- Rv2629: involved in, HEP PMID:15528667
- cmaA2: involved in, HEP PMID:15528667
- trxB: involved in, HEP PMID:15528667
- ramB: involved in, IDA PMID:21193605
- narX (Nitrate reductase-like protein NarX): involved in, IEP PMID:14645286
- TB16.3: involved in, HEP PMID:15528667
- fdxA: involved in, IEP PMID:20011113

response to iron ion (biological process, GO:0010039)
- ppiA: involved in, IEP PMID:9864233
- hspX: involved in, IEP PMID:9864233
- tuf: involved in, IEP PMID:9864233
- bfr: involved in, IEP PMID:11722747
- lsr2: involved in, IEP PMID:9864233
- acn: involved in, IEP PMID:9864233
- Rv3224: involved in, IEP PMID:9864233
- furA: involved in, IEP PMID:9864233

response to lead ion (biological process, GO:0010288)
- cmtR: involved in, IMP PMID:12939267

response to nickel cation (biological process, GO:0010045)
- kmtR: involved in, IDA PMID:17726022
- mymT: involved in, IEP PMID:18724363

response to nitric oxide (biological process, GO:0071731)
- tgs2: involved in, IEP PMID:15262939
- tgs4: involved in, IEP PMID:15262939
- tgs1: involved in, IEP PMID:15262939
- whiB1: involved in, IDA PMID:20929442

response to nitrosative stress (biological process, GO:0051409)
- pafA: involved in, IMP PMID:14671303
- mpa: involved in, IMP PMID:14671303; involved in, IMP PMID:15659170
- ahpE: involved in, IDA PMID:19737009
- alkA: involved in, IDA PMID:12540583
- tpx: involved in, IDA PMID:19340292
- Rv3916c (Acetyltransferase): involved in, IMP PMID:14671303
- hspX: involved in, IEP PMID:9864257
- pknE: involved in, IMP PMID:17892498
- sigH: involved in, IMP PMID:14671303
- uvrB (UvrABC system protein B): involved in, IMP PMID:14671303
- hmp: involved in, IEP PMID:10348862
- ahpC: involved in, IMP PMID:9660963; involved in, IMP PMID:12368447
- ogt: involved in, IDA PMID:12540583
- bfrB: involved in, IEP PMID:9864257
- msrA: involved in, IMP PMID:11481433; involved in, IMP PMID:19040639
- uppP (Undecaprenyl-diphosphatase): involved in, IMP PMID:14671303
- fbiC: involved in, IMP PMID:14671303

response to oxidative stress (biological process, GO:0006979)
- katG: involved in, IMP PMID:9864198
- tpx: involved in, IDA PMID:19340292
- sigH: involved in, IMP PMID:11567012; involved in, IEP PMID:19376862
- ideR: involved in, IMP PMID:12065475
- clgR: involved in, IEP PMID:20701538
- phoP: involved in, IMP PMID:16573683
- nei1: involved in, IDA PMID:20031487
- msrA: involved in, IMP PMID:19040639
- sodB: involved in, IMP PMID:11751190
- ftsH: involved in, IDA PMID:20006310
- mazG: involved in, IDA PMID:20529853
- rshA: involved in, IDA PMID:10200974
- sodC: involved in, IMP PMID:11119546
- fpg1: involved in, IDA PMID:20031487; involved in, IDA PMID:19496823
- sigF: involved in, IMP PMID:9925509
- furA: involved in, IMP PMID:12949087

response to oxygen levels (biological process, GO:0070482)
- PE_PGRS33: involved in, IEP PMID:19068228

response to pH (biological process, GO:0009268)
- fadE28: involved in, IEP PMID:18486437
- Rv1264: involved in, IDA PMID:15890882

response to redox state (biological process, GO:0051775)
- devS: involved in, IDA PMID:20952575

response to salicylic acid (biological process, GO:0009751)
- htm: involved in, IEP PMID:11583850

response to silver ion (biological process, GO:0010272)
- csoR: involved in, IDA PMID:17143269

response to starvation (biological process, GO:0042594)
- PE_PGRS33: involved in, IEP PMID:19068228
- PPE51: involved in, IMP PMID:35467412

response to water (biological process, GO:0009415)
- sigG: involved in, IEP PMID:10027986
- sigC: involved in, IEP PMID:10027986
- sigA: involved in, IEP PMID:10027986
- sigM: involved in, IEP PMID:10027986

response to xenobiotic stimulus (biological process, GO:0009410)
- sigC: involved in, IEP PMID:10027986
- sigB: involved in, IEP PMID:10027986
- sigE: involved in, IEP PMID:10027986
- sigM: involved in, IEP PMID:10027986

response to zinc ion (biological process, GO:0010043)
- mymT: involved in, IEP PMID:18724363
- smtB (HTH-type transcriptional repressor SmtB): involved in, IGI PMID:15059632
- zur: involved in, IGI PMID:15059632
